Organism: Homo sapiens
Source: Enrichr library Rare Diseases AutoRIF ARCHS4 Predictions
Set type: genes associated with a disease
Resource: https://amp.pharm.mssm.edu/geneshot/

Genes (200):
ADA2 ADCY7 ADH1B AFF4 AHNAK AKAP13 AKNA ALOX12B ARAP1 ARAP2 ARHGAP30 ARHGAP45 ARHGEF1 ARHGEF10L ARHGEF11 ARHGEF2 ASPRV1 ATP11B ATP8B2 ATRN BCL6 BLTP1 BPIFC C1R C1RL
C1S CALCOCO1 CALML5 CAPNS2 CASP14 CDSN CERS3 CHD3 CIC CPEB2 CREBBP CRYBG1 CTDSP1 CTDSP2 CYTH1 DDX17 DENND5A DSC1 DSC3 DSG1 DSP EML3 EPAS1 ERAP1 EVL
FCHSD1 FLG2 FMNL1 FOSL2 FOXN3 FURIN GAA GAK GJB6 GNAI2 H6PD HAL HECA HIPK3 HIVEP2 HLA-E IFFO2 IGF2R IL10RA IL36RN IQSEC1 ISY1-RAB43 ITGAL ITM2B ITPKB
JAK1 JUNB KCNK7 KDM2A KDM7A KHNYN KIAA0040 KLF13 KLF9 KPLCE KPRP KRT1 KRTDAP LAMP1 LCE1A LCE1B LCE1C LCE1E LCE1F LCE2A LCE2B LCE2C LCE2D LCE6A LENG8
LGALS7B LNPEP LORICRIN LRP10 LY6G6C LYPD3 MACF1 MAN2B1 MARF1 MCL1 MED13L MGAT1 MINK1 MLLT6 MPEG1 MYCBP2 MYO9B N4BP1 NBEAL2 NLRC5 NLRP1 NOTCH2 NUCB1 NUMA1 OGFRL1
PACS1 PBXIP1 PCNX1 PER1 PERP PGLYRP3 PICALM PIK3IP1 PIK3R1 PIK3R5 PLA2G4F PLCB2 PLEKHM1 PLEKHM2 PLEKHO2 POF1B PPARD PPL PPP1R9B RAB5B RALGDS RAPGEF1 RASA3 RBL2 RNF213
RORA RP11-958N24.1 RXRA SBF1 SBNO2 SBSN SEPTIN9 SERPINA12 SERPINB12 SIK3 SIRPA SKI SLC46A2 SLFN5 SNX33 SPOCK2 SPTAN1 SRRM2 STAT2 STAT3 STAT6 SUN2 SYNE3 TBC1D2B TEP1
TGFBR2 TGOLN2 TLN1 TMBIM1 TMEM127 TMEM63A TMEM86A TP63 TRAPPC10 TRIM29 TXNIP UTRN VPS13D WDFY3 WDR81 WDTC1 WFDC5 WIPF1 WNK1 ZBTB4 ZMIZ1 ZNF316 ZNF592 ZNF750 ZSWIM8

Gene set: Atrophodermia vermiculata
